delta0.15
Homo sapiens, Enrichr library Enrichr Users Contributed Lists 2020

Set type: gene lists contributed by users
Resource: https://maayanlab.cloud/Enrichr

Genes (33):
- LTC4S (leukotriene C4 synthase)
- KDM5B (lysine demethylase 5B)
- HLA-DRB1 (major histocompatibility complex, class II, DR beta 1)
- CMIP (c-Maf inducing protein)
- KCNMB2 (potassium calcium-activated channel subfamily M regulatory beta subunit 2)
- LRBA (LPS responsive beige-like anchor protein)
- IMMT (inner membrane mitochondrial protein)
- ARHGDIA (Rho GDP dissociation inhibitor alpha)
- IQGAP2 (IQ motif containing GTPase activating protein 2)
- PPARGC1A (PPARG coactivator 1 alpha)
- CCDC40 (coiled-coil domain 40 molecular ruler complex subunit)
- CAPN5 (calpain 5)
- ZDHHC14 (zDHHC palmitoyltransferase 14)
- INPP4B (inositol polyphosphate-4-phosphatase type II B)
- DLGAP1 (DLG associated protein 1)
- PRSS35 (serine protease 35)
- PEPD (peptidase D)
- P2RX1 (purinergic receptor P2X 1)
- SH2D4B (SH2 domain containing 4B)
- UBXN2A (UBX domain protein 2A)
- MAP2K5 (mitogen-activated protein kinase kinase 5)
- PRR12 (proline rich 12)
- HLA-DRB5 (major histocompatibility complex, class II, DR beta 5)
- PTPRN2 (protein tyrosine phosphatase receptor type N2)
- DOCK2 (dedicator of cytokinesis 2)
- FTO (FTO alpha-ketoglutarate dependent dioxygenase)
- HLA-DRB4 (major histocompatibility complex, class II, DR beta 4)
- MKI67 (marker of proliferation Ki-67)
- VWA1 (von Willebrand factor A domain containing 1)
- HLA-DRB3 (major histocompatibility complex, class II, DR beta 3)
- FKBP5 (FKBP prolyl isomerase 5)
- ABR (ABR activator of RhoGEF and GTPase)
- SAMD3 (sterile alpha motif domain containing 3)
